Organism: Homo sapiens
Source: Enrichr library Rare Diseases AutoRIF ARCHS4 Predictions
Set type: genes associated with a disease
Resource: https://amp.pharm.mssm.edu/geneshot/

Genes (200):
GAK, GAA, APLP2, TYMP, AMPD3, RRAS, ARHGEF11, CTSB, CAPNS1, TLN1, ACSL1, NOMO2, TGOLN2, ICAM1, CTDSP1, C1QC, SIGLEC9, NINJ1, CD14, KIAA2013, PPP1R18, FCGRT, MOB3C, TPCN1, LGALS1,
OGFR, INF2, PSAP, GRN, DRAM1, SLC38A10, HCK, SPSB1, ZC3H12A, TCIRG1, MGAT1, TMBIM1, LAMP1, TRIP10, TAOK2, SEC61A1, TOM1, MGAT4B, SBNO2, NFKB1, ARHGEF2, SURF4, PRKCD, PNPLA6, GNS,
STK40, RPS6KA4, USF2, ABCC1, TMEM127, S100A11, FURIN, ISY1-RAB43, WDR1, FTL, FOSL2, SLC4A2, CHPF2, CTSL, STEAP3, PILRA, SIRPA, EMILIN2, LRP10, CAPZB, SLC39A7, ELF4, IFNGR2, MMP9, BCL3,
CXCL3, NDST1, TNFAIP2, SRC, RAB20, TLR2, SNX9, SPHK1, HEXB, APH1A, SLC15A3, SEPTIN9, RXRA, RRBP1, SZRD1, TMEM63B, CTSA, MYH9, PLXND1, IRAK2, IL13RA1, LASP1, NFKB2, METRNL, MAPKAPK2,
FLVCR2, EHD1, TNIP1, TGFBR2, MOGS, MVP, SRXN1, UNC93B1, RNH1, TICAM1, MAP2K3, CLPTM1, PXDC1, KHNYN, VAC14, ENG, P4HB, NAGLU, NFKBIE, SDF4, NECTIN2, ARHGEF10L, CTSD, PLAUR, TGFB1,
IGF2R, PLEKHM2, LMNA, ARAP1, CYP27A1, PACSIN2, DNM2, ANO6, CEBPB, ABCD1, EHD4, RELB, VASP, RAB35, AKT1, PPARD, TPD52L2, TNFRSF1B, SLC16A3, RAB7B, SQOR, PFKFB3, CAPG, TNFRSF1A, MINK1,
CXCL16, CCR5, RAB1B, NIBAN2, PPIF, MYO9B, SQSTM1, ELL, DPP7, CTSZ, CLCN7, ARHGAP31, OSCAR, PLEKHO2, ACTN4, TSPAN4, RAB5C, CREG1, MMP14, FAM20C, TBC1D2B, LILRB4, WDR81, ACP2, ANXA11,
C1QA, UPF1, GRINA, CHMP4B, MAN2B1, NUCB1, RAPGEF1, PIM3, FLII, IER3, ZYX, CD68, TRIM25, TFE3, ZDHHC5, MMP19, PDXK, TNS3, TJP2, RNF19B, SLC39A13, LILRB2, GPR84, GNAI2, GRAMD1A

Set: Calciphylaxis
